Set: venom apparatus
Species: Homo sapiens
Database: Harmonizome dataset TISSUES Text-mining Tissue Protein Expression Evidence Scores
Description: The traumagenic device (spine, tooth, etc.), Venom gland, and accessory organs directly concerned with the introduction and transmission of a venom. (BRENDA Tissue and Enzyme Source Ontology, BTO_0002065)
Set type: tissue
Association: protein-tissue associations from automated text-mining of biomedical literature
Measurement: association by text-mining

Genes (248):
PLA2G1B, IL4I1, PLA2G2A, LTA4H, SRPX2, KNG1, NPPC, DLGAP4, CALML6, P4HB, GGCX, GDF15, ZNF79, F2, F9, HEXD, QPCT, GPR45, SPAM1, KCNH3, GPR78, STOX1, ADSL, F10, PTMS,
TMPRSS15, SCN4A, KCNA2, ACE, PSMA1, ZFYVE9, DPP4, NGF, ZMPSTE24, PBK, CLEC3A, F5, KCNA1, AGA, IL5RA, CHRNA4, CLEC2B, YBX2, CLEC10A, DHRS11, PPIC, HOXD12, PLA2G5, CILK1, ADAM23,
FUT9, GABRD, PLA2G6, SEBOX, CLPS, CST4, COX5A, YJU2B, FN1, GM2A, PLAA, TPT1, ENPEP, KLHL27, BBS1, PLA2G10, TXN, ADAM22, PLA2G2D, SCN3A, TMPRSS11D, SLC25A18, IDH3G, FCN3, HYAL1,
LAP3, C5, ADAM28, ART1, IDH3A, KLRC3, LATS1, NUCB2, CHRM1, IDH3B, FCN2, ACP3, CRHBP, STING1, CR1, SCN8A, CASP9, RNPEP, CTBS, ADAM2, NANP, LGMN, NKX6-2, SNED1, IGFBP7,
PLG, FGA, CASP10, RNASEH2A, KCNH2, ASPH, SERPINF2, TOX, ALPG, ALPL, ALPP, FRS2, SERPINB8, DUSP6, CACNA1B, KLK11, C3, CALR, ANK1, TNFRSF11A, SERPINB1, PTGDR, POU2F3, ENDOG, GRIN2D,
PRDX2, PYCR1, GOT1, RGN, TRPC4, PHGDH, TXNL4B, PROK2, GOT2, PROS1, VIT, VCP, LINC01587, NT5E, MMP25, VWF, LMBRD1, ACHE, ITGA2B, CSN1S1, KCNA6, ENPP3, KCNA7, ALB, ASIC1,
CD63, SPATA1, VEGFA, PATE2, PLA2R1, AGK, CPA4, SERPINC1, TRPC7, ARHGEF9, PALLD, CPA3, SERPINA12, SLC6A2, VMAC, SERPINA4, F3, POLD1, CAT, ITGA2, GP6, MGAM, CTSC, TRPV1, SACK1D,
BOP1, NAV1, MED4, IGHV3-30, LEMD1, C4A, KDR, GGT1, LACRT, SHPK, KCNN4, KLKB1, KCNC1, HTR3A, COLEC10, HCCAT5, HELZ, NPS, MCAM, CACNA1D, CRISP3, CDIPT, MTX2, HLA-DQB1, GRIN2B,
KCNA5, BPI, CTRL, SAMD11, SCN2A, HAUS3, PLAC8, PLCG2, PRSS58, ENPP1, ASPN, THOP1, CHPF, TES, DEGS1, KCNH6, CD59, ANXA4, PIK3C2A, FLT1, CLEC12A, AKTIP, A1BG, RAD17, PIGY,
TREH, WDFY2, DTX1, PRKCZ, KCNA4, RAET1E, MINK1, MFF, ENPP2, INS, KCNC2, WDR11, LBR, NPPB, MATN3, DHRS2, KIN, LDB1, STATH, VIP, ACO2, NMUR2, FBLN2
